Organism: Mus musculus
Source: TISSUES (Jensen lab), knowledge channel; confidence from 1 to 5
Aspect: BrendaTissueOBO

Genes annotated directly (1):
- Mup4 (major urinary protein 4): confidence 4, UniProtKB-RC

Further genes annotated to more specific terms (1):
- Cntn4 (contactin 4)

Term: nasal mucosa
The mucosa, or mucous membrane, is a type of tissue that lines the nasal cavity. Mucous membranes are usually moist tissues that are bathed by secretions such as in the nose.
Identifier: BTO:0000912
Parent terms: is a respiratory epithelium; is a respiratory mucosa; part of nose
Child terms with annotated genes: olfactory epithelium (1)
